Organism: Rattus norvegicus
Source: Alliance of Genome Resources disease annotations
Evidence codes: IAGP association of genotype and phenotype; IDA direct assay; IEA electronic annotation; IEP expression pattern

Associated genes (8):
- Anxa5 (annexin A5): marker, IEP PMID:21751376
- Atp7a (ATPase copper transporting alpha): marker, IEP PMID:27331785 | implicated via orthology, IEA based on CCC2 (Sce)
- Atp7b (ATPase copper transporting beta): implicated, IAGP (Atp7b<hts>) PMID:17303181; IAGP (Atp7b<hts>) PMID:7951327; IAGP PMID:17303181; 5 more | implicated via orthology, IEA based on ATP7B (Hsa), Atp7b (Mmu), CCC2 (Sce)
- Cp (ceruloplasmin): marker, IEP PMID:15511628 | marker via orthology, IEA based on CP (Hsa)
- Cyp27b1 (cytochrome P450, family 27, subfamily b, polypeptide 1): implicated, IDA PMID:3348368
- Hmgcr (3-hydroxy-3-methylglutaryl-CoA reductase): implicated, IDA PMID:17303181
- Slc31a2 (solute carrier family 31 member 2): implicated via orthology, IEA based on Ctr1B (Dme)
- Smpd1 (sphingomyelin phosphodiesterase 1): implicated, IDA PMID:17259995

Disease: Wilson disease
A metal metabolism disease that is characterized by excess copper stored in various body tissues, particularly the liver, brain, and corneas of the eyes.
Identifier: DOID:893
Synonyms: cerebral pseudoscleroses; cerebral pseudosclerosis; copper storage disease; hepatic form of Wilson disease; Hepatocerebral Degeneration; hepatocerebral degenerations
Parent terms: is a liver disease; is a movement disease; is a basal ganglia disease; is a metal metabolism disorder; is a Nervous System Heredodegenerative Disorders; is a Metabolic Brain Diseases, Inborn
